Breast_Yang10_21genes
Homo sapiens, GeneSigDB

Table 1. List of the 21 candidate genes of the 8p11-12 region

Tissue: Breast
Study organism: Human
Platform: Agilent_HumanGenome
Source paper: PMID 20940404, Table11

Genes (21):
TACC1 NSD3 LETM2 AP3M2 PLPP5 ERLIN2 POLB RAB11FIP1 ASH2L LSM1 HOOK3 ZNF703 BAG4 BRF2 EIF4EBP1 TM2D2 DDHD2 TCIM PLPBP FGFR1 VDAC3
